potassium ion binding
Caenorhabditis elegans, Gene Ontology annotations

Binding to a potassium ion (K+).

Identifier: GO:0030955
Synonyms: K ion binding
Parent terms: is a alkali metal ion binding
Aspect: molecular function
Evidence codes: IEA electronic annotation

Genes annotated directly (3):
- pyk-2 (Pyruvate kinase): enables, IEA
- pyk-1 (Pyruvate kinase): enables, IEA
- mtcu-1 (TrmE-type G domain-containing protein): enables, IEA
